Organism: Mus musculus
Source: miEAA, GO Annotations indirect mature

microRNAs (124):
- mmu-miR-9-5p
- mmu-miR-694
- mmu-miR-709
- mmu-miR-129-5p
- mmu-miR-190a-5p
- mmu-miR-449a-5p
- mmu-miR-3067-5p
- mmu-miR-132-3p
- mmu-miR-6951-5p
- mmu-miR-1933-3p
- mmu-miR-361-5p
- mmu-miR-216b-5p
- mmu-miR-1929-5p
- mmu-miR-181d-5p
- mmu-miR-203-5p
- mmu-miR-125b-1-3p
- mmu-miR-34a-3p
- mmu-miR-467f
- mmu-miR-7233-3p
- mmu-miR-125b-5p
- mmu-miR-20a-5p
- mmu-miR-17-5p
- mmu-miR-149-5p
- mmu-miR-206-3p
- mmu-miR-223-3p
- mmu-miR-590-3p
- mmu-miR-377-3p
- mmu-miR-434-3p
- mmu-miR-128-3p
- mmu-miR-7026-5p
- mmu-miR-1192
- mmu-miR-759
- mmu-miR-344d-3p
- mmu-miR-27a-3p
- mmu-miR-5113
- mmu-miR-181b-5p
- mmu-miR-301b-3p
- mmu-let-7a-5p
- mmu-miR-26a-5p
- mmu-miR-692
- mmu-miR-93-5p
- mmu-miR-7042-3p
- mmu-miR-543-3p
- mmu-miR-5101
- mmu-miR-324-3p
- mmu-miR-7217-5p
- mmu-miR-134-5p
- mmu-miR-329-3p
- mmu-miR-34b-3p
- mmu-miR-122-5p
- mmu-miR-3090-3p
- mmu-miR-182-5p
- mmu-miR-181c-5p
- mmu-miR-568
- mmu-miR-181a-5p
- mmu-miR-216a-5p
- mmu-miR-7035-3p
- mmu-miR-291a-3p
- mmu-let-7c-5p
- mmu-miR-680
- mmu-miR-335-3p
- mmu-miR-136-5p
- mmu-miR-495-3p
- mmu-miR-292a-5p
- mmu-miR-155-5p
- mmu-miR-219a-5p
- mmu-miR-5110
- mmu-miR-145a-5p
- mmu-miR-410-3p
- mmu-miR-34b-5p
- mmu-miR-290a-5p
- mmu-miR-185-5p
- mmu-miR-212-3p
- mmu-miR-7648-5p
- mmu-miR-3969
- mmu-miR-186-5p
- mmu-miR-344e-3p
- mmu-miR-466l-3p
- mmu-miR-544-3p
- mmu-miR-1897-5p
- mmu-miR-466q
- mmu-miR-297a-5p
- mmu-miR-5119
- mmu-miR-466i-3p
- mmu-miR-208a-3p
- mmu-miR-7a-5p
- mmu-miR-669c-3p
- mmu-miR-690
- mmu-miR-200a-3p
- mmu-miR-451a
- mmu-miR-138-5p
- mmu-miR-7013-3p
- mmu-miR-425-5p
- mmu-miR-362-3p
- mmu-miR-27b-3p
- mmu-miR-802-5p
- mmu-miR-10a-5p
- mmu-miR-146a-5p
- mmu-miR-499-5p
- mmu-miR-3065-5p
- mmu-miR-764-3p
- mmu-miR-295-5p
- mmu-miR-339-5p
- mmu-miR-294-5p
- mmu-miR-7b-5p
- mmu-miR-15a-5p
- mmu-miR-743b-5p
- mmu-miR-1954
- mmu-miR-3572-3p
- mmu-miR-10b-5p
- mmu-miR-1a-3p
- mmu-miR-1199-5p
- mmu-miR-208b-3p
- mmu-miR-34a-5p
- mmu-miR-466f-3p
- mmu-miR-1195
- mmu-miR-6945-3p
- mmu-miR-24-3p
- mmu-miR-6927-3p
- mmu-miR-3089-5p
- mmu-miR-671-3p
- mmu-miR-1958
- mmu-miR-19b-3p
- mmu-miR-342-3p

microRNA set: transcription coregulator binding (GO:0001221)
